Therapeutic Target Database, clinical trial target

Drugs by highest clinical status
Phase 2: Encequidar
Discontinued in Phase 3: Dofequidar fumarate (modulator); LY335979 (modulator)
Discontinued in Phase 2: LANIQUIDAR (modulator); Dexniguldipine (modulator)

Function: Mediates ATP-dependent export of organic anions and drugs from the cytoplasm. Hydrolyzes ATP with low efficiency. Not capable of conferring drug resistance. Mediates the translocation of phosphatidylcholine across the canalicular membrane of the hepatocyte.
EC number: EC 7.6.2.1
Class: Acid anhydrides hydrolase
Synonyms: PGY3; MDR3; ATP-binding cassette sub-family B member 4; ABCB4
Gene: ABCB4
Target: Multidrug resistance protein 3 (ABCB4)
